Phenotype: metal resistance: decreased (nickel dichloride)
Species: Saccharomyces cerevisiae S288C
Database: Saccharomyces Genome Database phenotype annotations
Parent terms: is a metal resistance: decreased

Genes whose perturbation gives this phenotype (8):
- VMA6 (H(+)-transporting V0 sector ATPase subunit d): null, classical genetics PMID:32291875
- VMA4 (H(+)-transporting V1 sector ATPase subunit E): null, classical genetics PMID:32291875
- VMA8 (H(+)-transporting V1 sector ATPase subunit D): null, classical genetics PMID:32291875
- VMA2 (H(+)-transporting V1 sector ATPase subunit B): null, classical genetics, nickel sensitivity is suppressed under anaerobic conditions; sensitivity further enhanced by 30 mM N PMID:32291875
- SMF1 (divalent metal ion transporter SMF1): null, classical genetics PMID:8643535
- VMA3 (H(+)-transporting V0 sector ATPase subunit c): null, classical genetics, nickel sensitivity is suppressed under anaerobic conditions; sensitivity further enhanced by 30 mM N PMID:32291875
- APL5 (Apl5p): null, classical genetics PMID:34544285
- VMA13 (H(+)-transporting V1 sector ATPase subunit H): null, classical genetics PMID:32291875
